neural tube formation (GO:0001841)
Mus musculus, miEAA, GO Annotations indirect mature

microRNAs (97):
- mmu-miR-466d-5p
- mmu-miR-466e-3p
- mmu-miR-653-5p
- mmu-miR-466l-5p
- mmu-miR-3471
- mmu-miR-297b-5p
- mmu-miR-590-3p
- mmu-miR-126a-5p
- mmu-miR-3064-5p
- mmu-miR-3085-3p
- mmu-miR-139-5p
- mmu-miR-1198-5p
- mmu-miR-539-3p
- mmu-miR-324-3p
- mmu-miR-30e-5p
- mmu-miR-181b-5p
- mmu-miR-467g
- mmu-miR-466m-3p
- mmu-miR-5119
- mmu-miR-669m-5p
- mmu-miR-466k
- mmu-miR-1b-5p
- mmu-miR-1306-5p
- mmu-miR-149-5p
- mmu-miR-362-5p
- mmu-miR-145b
- mmu-miR-190a-5p
- mmu-miR-1896
- mmu-miR-362-3p
- mmu-miR-466o-3p
- mmu-miR-381-3p
- mmu-miR-425-5p
- mmu-miR-466n-5p
- mmu-miR-1912-3p
- mmu-miR-200b-3p
- mmu-miR-29b-1-5p
- mmu-miR-466f
- mmu-miR-136-5p
- mmu-miR-466j
- mmu-miR-344e-3p
- mmu-miR-466f-5p
- mmu-miR-466p-3p
- mmu-miR-204-5p
- mmu-miR-210-3p
- mmu-miR-124-3p
- mmu-miR-330-5p
- mmu-miR-344d-3p
- mmu-miR-466p-5p
- mmu-miR-129-2-3p
- mmu-miR-511-3p
- mmu-miR-27b-3p
- mmu-miR-15a-5p
- mmu-miR-340-5p
- mmu-miR-141-3p
- mmu-miR-216b-5p
- mmu-miR-181d-5p
- mmu-miR-216a-5p
- mmu-miR-669a-3-3p
- mmu-miR-466m-5p
- mmu-miR-3095-5p
- mmu-miR-181c-5p
- mmu-miR-122-5p
- mmu-miR-669o-3p
- mmu-miR-129-1-3p
- mmu-miR-34b-5p
- mmu-miR-143-3p
- mmu-miR-297b-3p
- mmu-miR-706
- mmu-miR-466a-5p
- mmu-miR-132-3p
- mmu-miR-673-5p
- mmu-miR-434-3p
- mmu-miR-326-3p
- mmu-miR-329-3p
- mmu-miR-466e-5p
- mmu-miR-758-3p
- mmu-miR-9-5p
- mmu-miR-410-3p
- mmu-miR-335-3p
- mmu-miR-466i-5p
- mmu-miR-466c-3p
- mmu-miR-17-5p
- mmu-miR-466a-3p
- mmu-miR-5135
- mmu-miR-1187
- mmu-miR-1948-3p
- mmu-miR-297a-5p
- mmu-miR-181a-5p
- mmu-miR-466h-5p
- mmu-miR-27a-3p
- mmu-miR-26a-5p
- mmu-miR-669a-3p
- mmu-miR-297c-5p
- mmu-miR-466b-3p
- mmu-miR-466i-3p
- mmu-miR-466d-3p
- mmu-miR-377-3p
